Disease: congenital vertical talus
Species: Xenopus laevis
Database: Alliance of Genome Resources disease annotations
Description: A connective tissue disease characterized by dislocation of the talonavicular joint with vertical orientation of the talus and rigid dorsal dislocation of the navicular, equinus deformity of the calcaneus, abduction deformity of the forefoot, and contracture of the soft tissues of the hind- and mid-foot that has material basis in heterozygous mutation in the HOXD10 gene on chromosome 2q31.1.
Identifier: DOID:0111568
Synonyms: Charcot-Marie-Tooth Disease, Foot Deformity of; congenital convex foot; congenital rocker-bottom foot; CVT; HOXD10-RELATED DISORDER; pes valgus, congenital convex
Parent terms: is a autosomal dominant disease; is a Charcot-Marie-Tooth disease; is a connective tissue disease; is a Congenital Foot Deformities
Evidence codes: IEA electronic annotation

Associated genes (2):
- hoxd10.L (homeobox D10 L homeolog): implicated via orthology, IEA based on HOXD10 (Hsa)
- hoxd10.S (homeobox D10 S homeolog): implicated via orthology, IEA based on HOXD10 (Hsa)
